GO term: nerve development
Species: Drosophila melanogaster
Database: Gene Ontology annotations
Description: The process whose specific outcome is the progression of a nerve over time, from its formation to the mature structure.
Identifier: GO:0021675
Parent terms: is a animal gross anatomical part developmental process; part of nervous system development
Child terms with annotated genes: nerve maturation (3); innervation (4)
Aspect: biological process
Evidence codes: IBA biological aspect of ancestor

Genes annotated directly (1):
- Dg (Dystroglycan): involved in, IBA

Further genes annotated to more specific terms (7):
Nrx-IV, erm, Mical, pros, Cont, Nrg, Fsn
